Sutton disease 2
Homo sapiens, Enrichr library Rare Diseases AutoRIF Gene Lists

Set type: genes associated with a disease
Resource: https://amp.pharm.mssm.edu/geneshot/

Genes (46):
ACE, AIM2, C1QB, C2, C3, CASP1, CD163, CD19, CD4, CD40, CD68, CD86, CD8B, CXCL10, CXCL9, DEFB4A, EGF, EGFR, F8, HLA-DQB1, HLA-DRB1, HLA-DRB3, HLA-DRB5, IL10, IL17C,
IL18RAP, IL4, IL6, KIT, MEFV, MPO, NLRP3, PDCD1, PON1, SELL, SERPING1, SLN, SOCS1, SOCS3, TG, TGFB1, TIMP1, TLR1, TLR2, TLR4, TNF
